Organism: Rattus norvegicus
Source: Alliance of Genome Resources disease annotations
Evidence codes: IEA electronic annotation

Associated genes (1):
- Klhl10 (kelch-like family member 10): implicated via orthology, IEA based on KLHL10 (Hsa)

Disease: spermatogenic failure 11
A spermatogenic failure that is characterized by autosomal dominant inheritance of oligozoospermia and in some cases teratozoospermia and/or moderate asthenozoospermia that has material basis in mutation in the KLHL10 gene on chromosome 17q21.
Identifier: DOID:0070180
Synonyms: KLHL10-RELATED CONDITION; SPGF11
Parent terms: is a autosomal dominant disease; is a spermatogenic failure
